Organism: Homo sapiens
Source: GenCC gene-disease validity submissions

Genes (1):
- ZEB1 (zinc finger E-box binding homeobox 1): limited (autosomal dominant, G2P); strong (autosomal dominant, PanelApp Australia) PMID:16252232 PMID:20036349

Disease: corneal dystrophy, Fuchs endothelial, 6
Identifier: MONDO:0013206
